PHCL
Caenorhabditis elegans, WormBase anatomy annotations

Neuron, striated rootlet in male, possibly sensory in tail spike

Identifier: WBbt:0004362
Parent terms: is a lumbar left ganglion neuron; is a PHC

Genes expressed here (28):
- srh-127 (Serpentine Receptor, class H): WBPaper00053510
- dop-1 (Dopamine receptor 1): WBPaper00006389
- lin-41 (Protein lin-41): WBPaper00061922
- srab-12 (Serpentine Receptor, class AB (class A-like)): WBPaper00024667 | enriched, WBPaper00065841
- eat-4 (Major facilitator superfamily (MFS) profile domain-containing protein;putative vesicular glutamate transporter eat-4): WBPaper00044482; WBPaper00060815 | enriched, WBPaper00065841
- dkf-1 (Serine/threonine-protein kinase dkf-1): WBPaper00027322
- rcan-1 (Calcipressin-like protein): WBPaper00038232
- unc-86 (Transcription factor unc-86): WBPaper00001357; WBPaper00060123; WBPaper00060815 | enriched, WBPaper00065841
- dmd-3 (Doublesex- and mab-3-related transcription factor dmd-3): WBPaper00055982
- unc-9 (Innexin;Innexin unc-9): WBPaper00034741
- nob-1 (Homeobox protein nob-1): WBPaper00060123; WBPaper00062521
- gcy-36 (Soluble guanylate cyclase gcy-36): uncertain, WBPaper00060815
- exc-7 (RRM domain-containing protein): WBPaper00058767
- ncr-1 (NPC intracellular cholesterol transporter 1 homolog 1): WBPaper00024550
- tmc-1 (Transmembrane channel-like protein 1): WBPaper00046467; WBPaper00064660
- ahr-1 (Aryl hydrocarbon receptor protein 1): WBPaper00013450 | enriched, WBPaper00065841
- ptl-1 (Microtubule-associated protein): WBPaper00038232 | enriched, WBPaper00065841
- ida-1 (Receptor-type tyrosine-protein phosphatase-like ida-1): WBPaper00013484; WBPaper00004433; WBPaper00006469
- nmgp-1 (Neuronal Membrane GlycoProtein): WBPaper00062210
- php-3 (Homeobox protein php-3): WBPaper00060123; WBPaper00062521
- srv-8 (Serpentine Receptor, class V): WBPaper00053510
- gnrr-6 (G-protein coupled receptors family 1 profile domain-containing protein): WBPaper00059841
- flp-11 (SPLDEEDFAPESPLQ-amide): WBPaper00024197
- unc-73 (CRAL-TRIO domain-containing protein;DH domain-containing protein;Rho guanine nucleotide exchange factor 26;Triple functional domain protein): WBPaper00003027
- pezo-1 (Piezo-type mechanosensitive ion channel component 1): WBPaper00062438
- plr-1 (putative E3 ubiquitin-protein ligase plr-1): WBPaper00044679
- ceh-14 (LIM/homeobox protein ceh-14): WBPaper00003981; WBPaper00042307; WBPaper00060123; 1 more
- mab-23 (DM domain-containing protein mab-23): WBPaper00005463 | enriched, WBPaper00065841

Genes expressed here: WBPaper00060123 (15):
ceh-100, ceh-21, ceh-30, ceh-38, ceh-39, ceh-41, ceh-44, ceh-48, ceh-58, ceh-74, ceh-82, ceh-88, ceh-89, lim-7, vab-7

Genes expressed here: WBPaper00060815 (6):
ocr-2 acr-5 odr-2 dop-6 nmr-1 inx-19

Genes expressed here: enriched, WBPaper00065841 (297):
acp-2, acr-23, agmo-1, alr-1, attf-6, B0034.1, B0507.3, bath-37, BE10.7, best-23, bgnt-1.2, C01C4.3, C01H6.3, C02B8.3, C03A3.1, C03A3.3, C03A3.9, C04F12.7, C05C12.6, C07A4.2, C07C7.1, C09E7.6, C17G10.7, C17H12.33, C24A3.4,
C27D6.11, C28H8.5, C35A11.4, C44H4.8, C50D2.2, C52B9.10, cal-1, cdh-4, cdka-1, cepr-104.3, cest-9.2, chaf-1, chkr-2, cla-1, cls-3, cnnm-1, col-115, cpin-1, cpna-4, cpx-2, crim-1, cutl-19, cutl-26, cyts-1, D1022.15,
D1022.17, D2007.2, daf-6, ddr-2, deg-1, deg-3, des-2, dgk-5, dhs-31, dmsr-5, dod-24, dop-4, dop-5, dzpr-1, E01G6.2, edc-3, elp-1, eri-1, exc-9, F01D5.8, F02A9.1, F07C3.3, F07C3.9, F13D12.10, F13E9.19,
F13H10.1, F13H6.5, F15G9.6, F16F9.4, F19C7.8, F19D8.2, F20D6.8, F21C10.3, F22B5.4, F22F7.8, F28E10.16, F31A3.3, F31B12.3, F32B4.5, F33E11.2, F35H12.6, F36A2.14, F40H3.15, F40H3.3, F42A9.9, F43G9.13, F45H10.5, F46B6.2, F49E10.2, F49H12.3,
F52D10.2, F53C3.6, F56A11.4, F57H12.5, F58H1.7, F59G1.4, fbxl-5, flh-3, flp-14, flp-16, flp-20, flp-4, flp-7, flp-8, fmil-1, folt-3, frpr-10, frpr-11, frpr-12, frpr-5, gab-1, gcy-35, gcy-37, glb-27, glb-29,
glb-3, glb-9, glr-7, gly-12, gmap-2, gnrr-5, gpa-16, gst-40, gtnt-48, H01G02.3, H09F14.1, hex-1, hlb-1, hot-4, hot-6, hst-3.1, ins-10, ins-25, jbts-14, jip-1, K02E11.14, K04A8.2, K07C10.3, K09C8.2, klp-7,
kqt-1, kvs-1, kvs-4, lgc-12, lgc-37, lgc-38, lgc-40, lin-39, linc-136, linc-19, linc-25, linc-40, lron-15, M01H9.4, M03A1.8, M03E7.1, M176.15, mab-21, mab-5, mam-2, marc-1, mec-1, mec-10, mec-12, mec-14,
mec-15, mec-17, mec-18, mec-19, mec-2, mec-3, mec-4, mec-7, mec-9, mig-13, mig-39, mlck-1, mlt-2, mom-5, mps-1, mrps-14, msrp-7, mtd-1, mtm-6, nas-6, nep-2, nep-21, nlp-50, nlp-53, nlp-55,
nlp-68, nlp-99, npr-12, nrde-2, nssp-14, nssp-18, nssp-2, nssp-28, nssp-3, nssp-37, nssp-45, nssp-57, nssp-65, nssp-7, nssp-76, nssp-83, nssp-88, nssp-89, octr-1, papl-1, pifk-1B, poml-1, ptr-5, qua-1, R01E6.7,
R03G8.6, R07A4.3, R105.1, R10E12.2, R12B2.8, rabs-5, rbf-1, rga-6, rgef-1, ric-8, rig-1, rnp-9, slc-17.5, snt-2, snt-6, spp-19, sprr-1, srb-17, srb-5, sre-4, sre-45, srg-31, sro-1, ssr-2, sup-12,
syx-3, T03F7.5, T04B2.1, T04B2.3, T05C1.2, T05E11.9, T06A10.106, T10G3.1, T10G3.8, T10H10.2, T22C8.1, T25B2.2, tag-273, tbca-1, tbcb-1, trf-2, twk-10, twk-17, twk-45, twk-49, txt-13, ugt-59, unc-13, unc-24, unc-53,
unc-62, viln-1, Y116F11A.6, Y17D7C.9, Y32G9B.1, Y42H9AR.5, Y43F8C.24, Y44A6D.7, Y51H4A.1, Y51H7C.3, Y54G11A.1, Y60A3A.23, Y73B3B.5, Y82E9BL.18, ZK1067.4, ZK154.1, ZK353.10, ZK384.7, ZK54.3, ZK675.4, ZK863.1, znf-474
